Organism: Homo sapiens
Source: Enrichr library Azimuth Cell Types 2021
Set type: marker genes of a cell type
Resource: https://azimuth.hubmapconsortium.org/

Genes (13):
ASPM, BIRC5, CENPF, CENPM, MKI67, NUSAP1, PCLAF, PTTG1, RRM2, TOP2A, TPX2, TYMS, ZWINT

Set: CD4+ Proliferating T CL0000896
